GO term: protein deacylation
Species: Mus musculus
Database: Gene Ontology annotations
Description: The removal of an acyl group, any group or radical of the form RCO- where R is an organic group, from a protein amino acid.
Identifier: GO:0035601
Synonyms: protein amino acid deacylation
Parent terms: is a protein modification process; is a macromolecule deacylation
Child terms with annotated genes: protein depalmitoylation (7); protein deacetylation (12); protein demalonylation (1); protein desuccinylation (1); protein deglutarylation (2); protein depropionylation (2); protein depalmitoleylation (1)
Aspect: biological process
Evidence codes: IMP mutant phenotype

Genes annotated directly (1):
- Hdac6 (histone deacetylase 6): acts upstream of or within, IMP PMID:28255013

Further genes annotated to more specific terms (19):
Hdac3, Abhd17a, Ppt1, Hdac7, Lyplal1, Sirt1, Sirt5, Sirt6, Abhd17b, Ndst1, Sirt3, Abhd17c, Sirt4, Abhd10, Sirt2, Sirt7, Notum, Lypla1, Flna
